Organism: Mus musculus
Source: RegNetwork

Targets (1):
- Emx2 (empty spiracles homeobox 2)

Regulator: Irx6 (Iroquois homeobox 6)
